Organism: Homo sapiens
Source: Rat Genome Database disease ontology annotations
Evidence codes: IEP expression pattern; ISO sequence orthology

Genes annotated directly (1):
- CRP (C-reactive protein): IEP PMID:11914210; ISO PMID:24697218

Further genes annotated to more specific terms (6):
- AKR1B1 (aldo-keto reductase family 1 member B)
- CCL2 (C-C motif chemokine ligand 2)
- HLA-B (major histocompatibility complex, class I, B)
- IL1RN (interleukin 1 receptor antagonist)
- SERPINF1 (serpin family F member 1)
- THBD (thrombomodulin)

Disease: Acute Uveitis
Inflammation of part or all of the uvea, the middle (vascular) tunic of the eye, having a quick onset and relatively short course.
Identifier: DOID:9005171
Parent terms: is a uveitis
Child terms with annotated genes: Acute Anterior Uveitis (6)
